MBD4 (methyl-CpG binding domain 4, DNA glycosylase) (part 1 of 5)
Homo sapiens, TFLink, small- and large-scale evidence

Targets (16079):
RPS14, PCDHGA10, PRKCB, CELF3, AKR1C2, AFMID, ISL2, TRAJ50, LARP6, MPHOSPH6, IRGM, C11orf42, ARHGAP45, UBB, DHX9, TMPRSS11D, PCBD1, GABARAPL1, RAX, DPM3, ARHGEF39, POFUT2, DCAF15, RPS18, ZZEF1,
NUDT2, LTC4S, SCN1B, CCND1, PGCKA1, YJU2, ARGLU1, STAMBPL1, ARHGAP12, RNASEH2C, LRRC26, FRS2, GPT, CARM1, CDAN1, CCT7, TRAF4, KPTN, ELAPOR2, CANX, GRXCR2, EFCAB10, FBXO17, KLHDC9, POLR2I,
ITM2A, PLA2G1B, KLHL33, IL36RN, RRP15, PRM3, HS6ST3, MAPK8, ATR, TSPEAR, CD3D, S1PR3, CFAP47, ATXN2L, PPP2R5C, SNX19, CUEDC2, SFR1, ZNF780A, CATSPERH, ZSCAN30, ABHD17C, H2AJ, BRI3BP, P4HB,
SYT12, ALDH1L1, CST3, NAP1L4, CDC40, CTNNAL1, DCHS1, NMRK1, SANBR, PTP4A2, ATP5MC3, COX7C, ZNF440, TTC19, VIM, ERBB3, ZNF530, TNS2, PLEKHA3, ANGPTL5, ZBTB8B, LGALS2, GPC4, ALG13, TMEM161A,
TEKT2, BMP3, RNF141, NCBP2AS2, BAIAP2L2, FAM227B, PRH1, CDCA5, ELAVL1, MOB3A, NT5C2, TLK2, BATF, VMA12, UFSP2, SIGMAR1, HECA, DYNC2LI1, PHLDB3, RPAIN, GPX2, COL25A1, STC2, PTGFR, YPEL3,
PLCE1, NKPD1, BNIP5, PRKCE, TRAJ31, PHLDA2, RPL39, HLA-DQA1, AVPR2, LHFPL3, CD14, C21orf91, RAPH1, TSC1, ACTR3C, NEK6, MATCAP2, ARHGEF10, PLEKHH2, LY6G5C, SLAMF8, SIRAL2, GRK1, ZNF471, MCUR1,
LRCH1, GOLGA7, NFYB, ITIH3, EXOC8, PJA1, RHEX, GRIA1, SEC14L5, KLHL21, LCE1E, TRAF5, PUM2, MATN1, CDC45, ATP6V0A1, TTC9, RNF186, ELMO1, PUF60, MC3R, PYGB, HYDIN, TOM1, AFG2B,
TNXB, KIAA1217, DMAC2, NAGS, MCTS1, PDHA1, CALM2, IL24, PTPN18, IGBP1, TBC1D17, GPKOW, TRBJ2-5, PNCK, ZMYND15, EIF4G3, SNRPA1, CWF19L2, HEMK2, ATP6V1D, SLIRP, AGBL3, CHRNA5, ATL3, PTAFR,
TOMM40L, KCNS1, PRCP, SLC26A1, AMDHD1, SETDB1, TOR1A, KXD1, NINL, ABCC1, PROKR1, MRPL9, TRIM56, TMEM165, ADAMTS15, AXDND1, POLR2M, FLI1, FUT1, DMBT1, DUS2, KIF18B, ERVW-1, FOXC2, MIA3,
UTRN, ECI1, TUBE1, SLC1A4, CFAP100, PDLIM4, TUBB2A, CCDC191, BRK1, FRYL, PTPA, SELENOI, SERPINA10, PHLDB1, THAP4, NR6A1, TSC22D4, NCF4, ITGB4, VPS45, SCN9A, NEIL2, ABCC9, BHMT2, SOCS6,
TRAV23DV6, DIS3L2, SLC9A2, KBTBD8, ARL5A, TMT1B, C17orf75, HMGXB4, NCOR2, FAM199X, NOMO1, ANXA1, CD81, CDPF1, ASCL5, MT-ATP8, CCR5, SLC5A6, UBE2Q2, CARMIL1, USP17L24, PTOV1, HSF1, WARS2, RELL2,
ARHGAP21, CKB, RANGRF, TFIP11, COXFA4L2, STXBP2, MMACHC, GLS2, ACP7, RPL9, BTBD6, PDCD5, SLC60A1, SLC4A11, EXTL1, RABGEF1, QRICH1, IQCN, ILDR1, LMAN1, PAX5, MRPS5, DMTF1, DOP1A, IGLV3-27,
PRMT6, EBLN2, HOPX, SMARCD3, TMEM50B, PGM3, ZNF429, MINDY2, CAPN2, YY1, TESK1, GFAP, PLOD2, NFE2L2, PSD, WBP1L, SLC25A39, TRPV2, AAMP, BCAT2, ASS1, ZNF287, AGO1, BCL9L, RNPS1,
SIGLEC15, DDX10, LRRC69, PAMR1, BLM, INCA1, NPIPB2, C8orf76, RPS27, GMEB2, DOHH, CXXC4, CLEC18A, PHLDA3, PRPF38A, PPP2R5D, PHKG2, OTOP3, RICTOR, HOXC13, ZNF718, PEG10, DSTN, CRY2, ZNF875,
POLR1A, ADAMTS2, SYTL4, NR4A2, EFCAB6, KCMF1, FGF16, SOX7, C10orf62, VANGL1, CKS1B, HLTF, SOX13, PTGR1, NLGN1, TSPAN3, FAM185A, UBXN2A, SERPINB2, FEM1A, POPDC2, SMIM3, ACTN3, ARHGAP20, MFAP2,
AP4B1, MGME1, MMP26, MAGOH, ODAD4, EXOSC7, SLC8A3, TMEM222, SVOP, LST1, C1orf21, ZNF689, MTX3, NOLC1, NTRK2, COPB2, MR1, SIX5, WFDC3, FZD5, MSRB1, PPARA, NDUFV3, HBS1L, POLR1B,
DGCR8, MMP11, FGD3, ATF6, SPAM1, HBEGF, ATP6V1C2, EMC9, LYPLA1, HAUS1, SPATC1, DYNLT2B, PSME2, BCO2, CD1D, GABPB1, FBXL7, CENPB, NUDT13, ZBED5, THRA, APBB1, MKRN1, PREP, SPHK1,
PFKFB2, CIC, VEGFB, PSMB4, DAGLA, DPP7, DGAT2L6, LRRC58, ELOVL3, SRPX2, POLR2L, RPL31, IFT27, SEPTIN6, HLF, SUN3, ZNF16, NOM1, TSPAN1, ZNF576, RHBDD1, ZNF587, TSPAN14, POLD3, ZFYVE16,
C1orf141, RUNX1, SAR1B, FAIM, EIF2B1, GIMAP1-GIMAP5, ETFRF1, ZNF697, RPL18A, KLHL40, VWA5B2, ASF1A, UBAP2L, RNF125, ISCA1, EBF3, TGFBI, B3GNT9, WWOX, COTL1, PPFIA3, TNFRSF10D, MET, STARD13, TMEM203,
TRIM36, RTBDN, RNF144B, MED19, C16orf95, VPS54, B3GALT2, ZCWPW1, GATC, VANGL2, LIN28B, DUSP8, RUVBL2, VKORC1L1, PNRC2, ATP6V0D2, USP47, BPNT2, WEE2, VEGFA, DYNLT2, COQ10A, LZTS2, SPRY4, SNX18,
PCOLCE, C5orf34, DAW1, DSE, PROX1, COLEC11, PTBP3, NFXL1, RELA, TSPAN17, SS18L1, CASP2, INPP5K, DDX49, SRP14, OCC1, ANXA8, OSBPL7, EFCAB12, AP3B1, FBXO24, HECW2, RBM10, TMEM214, TRIQK,
PRICKLE2, ABTB1, STKLD1, HYAL2, GSX2, FBXO27, APOBEC3G, NIP7, HORMAD1, FAM216A, PDLIM2, KCNK5, BRSK1, TNKS, PRICKLE3, CYSTM1, CS, C2orf92, SLC35F4, CA14, CD300LG, ZNF540, ZNF17, LMLN, MXI1,
UMPS, HOXA1, FAM171B, PSG6, PTPRN2, PHB1, NAE1, TEAD1, L1CAM, SNED1, NIPA2, ELOC, ATAD3C, QPCT, RUMY1, PLXNB3, TRAM2, SLC4A4, MDM2, ZBTB41, NEO1, EIF4EBP1, KRR1, LRRC14, CENPI,
GDPD5, LOXL3, LYNX1, HOXD3, ZDHHC6, SLC67A2, CEP89, ATF1, PARP12, FOXK2, POM121L2, TMEM17, GTF2H5, AGFG1, HECTD3, LTB4R, RNF170, PROM2, RAD18, MAB21L3, RASGRF2, KCNAB3, PTPN14, ARL5B, RNF128,
TRMT13, RNF38, PROCA1, UCHL5, PTPN7, PLXNB2, DNAJC27, CYRIB, WARS1, MRPL45, ULK1, VCL, TDRD7, DTL, ZBED8, AMOTL1, EEF1AKMT4-ECE2, ITPKA, JMJD1C, HNRNPUL2-BSCL2, KLHL10, SEMA4B, ABCB11, SOX9, EFNA3,
YWHAE, CACFD1, HSPE1-MOB4, INTS4, IL20, MYO5B, ENTREP1, NOC3L, NUS1, ZNF419, PPIL1, DAPP1, MRPL3, TIMELESS, PARP3, FAM131C, TNFRSF4, PTP4A1, FBN2, FAXDC2, EIF4A3, GALNT11, ZNF684, PSMD14, SMOC1,
WNT7B, LIPH, HASPIN, MGAT5B, PSIP1, WFDC12, EPHA6, ZNF790, CCS, RNF166, NSA2, WAPL, ENDOD1, RNF40, USP44, ITGA7, RNF183, GGA2, WDSUB1, LRRC75B, WNT1, PHF14, RANBP10, DHH, WDR83OS,
ZBTB24, AGPAT2, PLEKHH1, GNGT2, PRRC2C, KDM5C, SYTL1, TRARG1, TICAM1, NCLN, PTPN2, DBNDD2, TRBJ2-2P, FARSB, PRDM15, LRRC7, FARSA, FBXO4, CWC22, INTU, ING3, BCL2L12, JAG1, SH3BGRL, GDF6,
CPEB2, SPATA16, CPLANE1, GATM, DOCK5, ZNF547, HYCC2, ST8SIA3, ATP23, THAP9, ISX, SOX5, SLC15A4, KLF5, ATP5MC1, ZNF827, RIGI, BTBD9, MID1, SOCS1, ZDHHC22, SRGN, MNAT1, ZNF770, JAM2,
SIX4, MTA1, S1PR1, INHBE, MBD1, PDZD2, TRPM4, NFIB, ODC1, FAM149B1, RANBP6, CLCN2, IGHG2, ANKUB1, THUMPD2, CYTH2, HSD17B8, PLSCR1, HEYL, ATP5MF-PTCD1, SLC20A2, DUSP14, HNRNPA1L2, JAK3, SKOR1,
VDAC1, H2BC4, POU3F1, MRPS35, ZNF280C, KIAA1755, SPRR2A, SMARCB1, CXCL16, RWDD3, RANBP2, SIL1, TSKU, TRIM44, UBE2L3, RSL1D1, ADSS1, TBC1D5, ZPR1, BEX4, SULF2, B4GALT5, AGA, GMNN, RASSF7,
SPCS2, MTMR11, RABL3, AEBP1, PIK3C2B, GARRE1, NKAP, DRC8, SENP5, NAGA, ZNF443, FTO, IQCB1, AMDHD2, LTAP1, RCOR3, ZNF730, ATF4, PSMD11, PML, SPMIP5, HK2, NMNAT2, NOS3, ATG2B,
CYC1, FOXS1, ZNF213, NPY, UFM1, ZBTB7A, VAMP4, G6PC3, SAMD15, DUS4L, DENND1B, GAS2L1, MRPL14, RNF121, ACSL1, AADACL2, COL27A1, RBM38, CCDC91, OSER1, ZFP91-CNTF, PLPP1, BTG2, BABAM2, MRPL1,
OVOL3, RAPGEF2, PPP3CC, EIF3E, MCFD2, MLPH, H2AZ1, HLA-DOB, SLC25A29, SORCS1, UPF2, NECTIN4, MYCN, EMID1, FGL1, CCL7, GTF2IRD2B, AHDC1, MAPK1IP1L, TNFSF18, PDXDC1, CIB1, SUCLA2, PSD3, CDK5,
SLC7A8, SMPD2, MUC12, CCDC50, PYHIN1, MAD2L1BP, TBC1D22A, MAGEF1, ZNF320, LAP3, ZNF470, KLHDC7A, SORBS2, PRR12, SH3BP2, GAL3ST4, DLAT, ERICH6, IGLV5-48, FRMD8, OSBPL9, ISCU, CYP4F12, MPND, TGM1,
NPM2, AKR1B1, SESN1, KCNQ2, BEX3, ZCCHC17, CBLC, GPR83, FBXO42, DYNLRB2, B3GALNT2, SND1, DUSP23, CAPNS1, CACHD1, BEX2, ENTPD5, FAM193B, SLC7A5, LDOC1, ABTB3, HMGXB3, YME1L1, KMT2D, KRT222,
AARD, PPP1R8, GNS, NCAPG2, LUC7L2, BCAT1, DNAJA2, SNRNP70, ACOT13, MSH4, ADGRE5, TCAF2C, SLC35G2, B3GALT4, HIP1, OPN1MW3, TMEM275, WASL, PCK2, NISCH, XRRA1, MTG2, KCTD12, WHR1, CAB39L,
TXNDC16, JOSD1, RSPH4A, RNF215, CHRNA6, MGRN1, AKR1A1, SUPT4H1, CYP2E1, SERPINE2, ACY3, NKX3-2, TMEM51, PCNP, SLC10A3, IRF8, AURKB, ATOH7, NUP214, MATN2, ABLIM3, NAALAD2, KAT2B, IGHG4, HIF1A,
FZR1, INTS3, ATPAF2, ARF1, HTR7, NDUFB9, EXOC2, LYRM9, MGAT2, CPNE1, CCZ1B, LEKR1, HTR1D, CTBP1, S100A8, TMEM177, PKD1, SLAMF6, PIGK, LUC7L, LRRC9, NOX5, CES5A, GABRA6, PRSS57,
FLAD1, IKZF3, NAP1L2, NLRP2, EHMT1, SQLE, ALX1, UBR3, DND1, SNCAIP, PTBP2, THAP2, CYB561D2, MYOM1, TMEM263, TRIM8, NMD3, RETSAT, PIPOX, PRIM1, SLC66A2, TMEM120A, CSHL1, LRRC8C, ANKHD1-EIF4EBP3,
EMC2, PDPK1, PDXK, SCIN, TMEM158, SLC45A4, CFAP157, PHLDB2, PPP4R3B, CCNT1, SEC61B, POLR2J2, MAB21L2, ZNF484, MMP19, STRA6, EPAS1, SPINDOC, MTMR8, RP1, TCAF1, GPC3, HPSE, XAF1, PAAT,
PPP2R2A, ORAI2, GKAP1, ATP6V1A, GET1, P3H1, CTU2, NHLRC4, MMRN1, ITGB3, STK16, NAA50, MDC1, TP53I11, MAOA, UGGT1, MCF2L2, EIF4EBP3, ZNF891, SIX2, INTS1, MED23, NLK, XRCC6, RNF4,
GLMP, RELB, BRINP3, MAP4K2, COL22A1, SERPINI1, TRPV3, PTGER4, LCN6, FBXO44, IGFBP1, PRKCA, TLCD3B, RIN1, POLR2E, NT5E, MTMR2, CHN2, VWA5A, CEP131, STPG1, MEIS1, RASA1, PJVK, MCC,
WNT10B, TCTN2, SEC16A, RRM2B, ARFIP1, SH2D5, GIMAP2, LGALS14, GRK6, MEN1, TBP, C6orf47, PEX11A, PITPNM2, COX7A2L, NF2, ASXL2, TXNL1, KCNIP3, SMO, DRC12, ALDH9A1, MED24, NBPF9, FBLIM1,
SEPTIN10, SEPTIN4, NEDD4, TDP1, COPZ2, ANTXR1, DHRS13, SHLD1, SHPK, SLC2A8, LRCOL1, TYW1, L3MBTL2, SRPRA, ZNF438, F13A1, MEIG1, RBMS3, OLAH, TRAF3IP3, WDR46, SMARCAL1, NRGN, UPF3A, ROBO2,
DNAJB13, ZNF835, CNGA1, ASIC3, ZNF557, CRNKL1, TLE4, CCDC167, MRPL10, POU2F2, ARL10, CIROP, SEPTIN11, SS18, STRBP, MAN1A1, SUDS3, SLK, MRPL51, SARNP, PRNT, CYP24A1, ARHGAP17, PARVG, DPY19L2,
KPNA6, NDUFC2, VAPA, LRRC49, CA12, GART, CERS2, IRF2BP1, EFCAB9, HLCS, C20orf204, MASTL, CORIN, SBK1, NPFF, CEBPB, SYCE3, SRP54, ZBTB7B, TMEM237, HENMT1, TPST2, E2F1, THYN1, NDRG1,
SDC4, CCL14, TAF6, EGFLAM, PRKAR2A, DACT1, LHFPL6, GTF2IRD1, GSKIP, PXMP2, TTC27, ZNF774, ELN, ATMIN, ARHGAP30, ARID3C, CAMK1G, SYSRN, ARHGAP6, MYC, RCAN2, CYFIP1, TLR2, ENKUR, ZNF653,
ADGRG2, KRT17, C1GALT1C1, ZNF285, HSPA9, ADM2, SNORC, TJAP1, EPB41L3, TBC1D1, AFG1L, ANP32A, MOB3B, SEPTIN7, CRK, ZBTB21, NR4A3, CA6, AGPAT3, MAIP1, SSMEM1, EEF2KMT, SLC30A9, LMBRD1, SLCO4A1,
HTR6, EPB41L2, THOC5, JCHAIN, PRPF38B, GUSB, PMPCB, DCAF12, PPP2R1B, POPDC3, FBXW9, MTRFR, NR0B1, MAN2B1, TRIAP1, FUBP1, GPX1, TOM1L2, ARMCX4, RNASEL, USP38, ZNF383, C2CD4B, IGF2BP2, ZSCAN16,
TRIM59, PRSS16, SLC25A10, ADGRV1, REEP4, IGKV3-11, CD70, ZNF76, RND3, MPP1, SETD3, ADO, INSRR, TRMO, NUDT9, DET1, CDH11, CCDC121, ARL6, ZNF337, AVL9, CACYBP, ACAT1, NDC1, MYD88,
STING1, LCN8, NSFL1C, C19orf25, RSPO2, TAPT1, MTMR1, CSRP1, TMEM82, BUD13, OPN5, BORCS7-ASMT, EXOC6, CREG2, WDFY2, TSEN15, TRAJ52, KRTAP1-5, PITHD1, MYOZ2, GPR85, NAXE, POLK, TIGD6, ASPHD1,
TP63, ATP8A1, QPCTL, PPP2R2B, TMEM187, CTNNBL1, ZNF428, BACE2, ZKSCAN3, ZNF726, BRME1, TSSK3, CHRNE, CRYGC, CLPX, PPP1R12C, U2AF1L4, DESI2, COX6A1, TM9SF2, EPHX4, RBP4, SLC7A2, FURIN, PHRF1,
SETD6, MRPL30, PLEKHA8, SLC30A1, NCAN, SYNE4, ZNF776, CAD, ZNF485, CACNA2D2, ZNF558, MED31, MYCT1, RAD1, MIGA1, PKNOX1, VTA1, COL5A3, TMCC2, ACACA, SDHAF4, ISCA2, RASL10A, FTL, TBC1D10C,
PAQR3, HS3ST3A1, TDRD10, YPEL4, NIPBL, ZNF575, OVCA2, ACOT12, ZDHHC12, PTPRF, AP1S2, OMP, PPP1CB, DNAJC13, PWWP2A, LAMTOR1, UBE2V2, TRABD2B, NARS2, LRRFIP2, VRTN, GOLT1B, ZBED2, TRBV29-1, SLC25A36,
JMJD8, PTTG1IP, ARSD, ADGRG3, SLC38A3, EI24, B3GAT3, TTC7A, FAM181A, GNPDA1, DHFR2, HYAL3, KTN1, METTL25B, BRAT1, UNC5B, DNAAF9, SLC22A17, DENND11, SLC7A11, KCNN2, SERINC2, ZNF256, FEM1B, ADGRA1,
KLF14, CCDC194, ATG3, LOC441493, RUSF1, STIMATE, KCNE5, PABPC4, ENTREP3, FBXL8, GATA2, SMARCA1, COG3, UTP11, ZFAND3, FGD6, ANKRD27, LAPTM4B, RAP2A, GNAL, SCAF1, TRIP13, TMEM191B, ZYX, BTC,
GOLM1, ST3GAL2, CAMKMT, SPMIP3, NDFIP1, TFAP4, C1orf35, TRANK1, ZNF273, IFT81, IFT122, SMPD3, GHR, RAD51, KLHL22, TPRKB, UGT1A6, ARL4C, UTP4, DDX6, CCNO, PIP4K2C, DDN, PYCR3, PMEL,
SHISA3, GNAZ, TM9SF4, ARHGEF10L, MLYCD, CDH3, ELAPOR1, HDGFL3, DIPK1B, ABCD1, LIN7B, FASTKD1, DLG3, MYLIP, RANBP3, POU5F1, NIT1, ZFHX2, RIBC2, RPS21, TMEM170B, PNMA8B, CDC42, NUDT5, ZNF708,
GATD1, DMKN, TXNDC5, FBXO11, KCNJ9, KLRK1, GPRASP1, KLHL20, GALE, RAB1A, RAD54L2, MAP2K4, KIF15, AFG2A, THOP1, TMED3, DUS1L, ZNF317, KLK8, TPM1, CD28, RGS14, CEND1, CYGB, ARID4A,
BTG4, TRIP12, USP54, WDR5B, DGCR2, MRPL48, LIMK2, GHITM, CCPG1, BACH1, PANK3, LRSAM1, OPRL1, FGFR3, EBF4, IL20RA, DCC, ARHGEF19, IGLV8-61, ACAP1, SNUPN, FKBP15, CASKIN2, EHHADH, STOML2,
PTS, AAMDC, LPAR6, GALNT13, CASK, FBXO38, PGLS, RBFOX2, ZNF212, PRIMPOL, GDE1, CXCR1, TMED4, DNHD1, DNAJB5, ADCY9, PCP4L1, ANKRD10, MTERF1, TUBGCP3, ADAM11, ACYP2, CHPF2, MRPS9, FAM117A,
TM4SF20, SELENOH, ESRP2, CSTB, KLRG1, RIPPLY3, LARP4B, NDUFA6, FYN, ADD1, GRB10, PPP2R2D, C19orf44, SV2C, HTR1E, EMX1, TANC1, IL4R, ZNF536, ZNF35, OR5AU1, GTF2H1, LOXHD1, NSUN5, CDCA3,
C14orf132, VPS37B, MST1R, COL4A1, GNAO1, SPINK2, MT1A, ARHGDIA, LINC02961, MMS22L, RAB6A, RGMB, ZNF326, VWA2, SYN3, SORD, DEDD2, TNFSF11, IGF1, ZER1, IQCE, POLR2K, MACROD2, SERPING1, ZNF808,
DDX50, CYTH3, TTC17, GOLGA7B, PNOC, KRTAP4-11, RNF208, FSAF1, RASGEF1C, ZSWIM5, MZT1, EFNB1, CFAP69, AK2, ANGPTL1, METTL27, PIK3CB, CALHM5, H2BC13, FRAT1, PMM2, NEK5, ZNF550, CORO2B, ALYREF,
COG6, ARFGEF2, LRIG3, SDCCAG8, CRELD2, ADAR, AP3M2, KIF27, FN1, SERTAD2, PTK2B, DHRS12, CRAT, FBXO31, CX3CL1, MTHFR, TADA3, MARCHF1, SLC46A3, TANGO2, KCNE3, STAC, MYBPC2, PSMC6, RGR,
INSM2, AKAP9, TBC1D8, PRKAB2, ZNF691, ESAM, TCEAL4, ABCA10, PLA2G15, FRAS1, GSPT1, ZNF70, GARNL3, CFAP144, LAMP2, CSGALNACT1, CIBAR2, METTL21A, MLLT10, CX3CR1, PHC1, FAR1, MAP2K5, NFE2, GCFC2,
REEP6, NPB, MORC2, STK40, WNT9A, SNCB, DNAH1, FBXO15, OPTC, IFT172, GTPBP3, TMEM87B, SPP1, SEMA6B, HTATIP2, CLCN3, POMGNT1, BMERB1, PCDHGB4, ZNF584, LPIN3, CTRB1, IL23R, SEC24C, EFR3B,
GOT2, SUPT7L, POLR3H, MARK3, KLHDC2, IGLV2-14, WDR47, PTX3, STOM, RPL36AL, RCN1, FOXP4, LRP1, FBXW2, INO80B-WBP1, PPFIA1, WDR48, C1R, PRDX3, OSTC, TOGARAM1, RPS29, DLEU1, COBL, SETD5,
DUSP13B, ATAD2, SLC17A4, WEE1, TLE1, LPCAT2, MRPS7, LIN7C, MPPE1, TMEM223, MROH2B, USHBP1, SMUG1, RCSD1, ZC3H4, NIN, SYPL1, CAMSAP2, CDC42SE1, TAF1, CASP9, ZFP37, NMRK2, ATP8B4, H2AC21,
IGF1R, OSBPL11, ATG4C, RBL2, PTPDC1, FGGY, ADGRA2, SYT8, HMHB1, P2RY10, CD300A, GRID2, TMED7, MICU2, GRIN2D, MEF2B, BORCS5, SNX25, KIAA0753, SLC39A13, PPM1J, GMPR2, H2AZ2, KIF3B, SNTA1,
ANXA3, GIMAP7, RPL37A, RAD54L, RABEPK, CREBZF, RANBP9, KPNB1, TUBB4A, NDUFB11, POLR3B, TRAJ37, UBE2J1, SCP2, AIFM3, PPIL6, DNAJC6, TMEM54, HADHB, HNRNPUL1, FNDC11, HNRNPAB, CMC1, HNRNPA1, BEND3,
TREX1, NDUFS2, COPS4, GTPBP8, ZNF785, ING4, BBOF1, NAA20, DYNC1LI1, CABP1, ERF, OGFOD1, AMER1, TRPM2, WBP2NL, CACNB4, ATP13A3, ST7, STMP1, NMNAT3, HGSNAT, LMNB1, NDUFA1, UBA5, ADGRA3,
PRKX, FDFT1, NACAD, USP7, NRROS, INPPL1, ATP13A2, VSNL1, IGKC, SLFN13, PERCC1, SEMA7A, HHIPL2, LTBP4, FOXO1, GINS1, BIK, PCDHGC4, MTFR1L, TAF1D, SH3GL1, IRX2-DT, NDUFAF7, MRI1, SLC4A5,
PCDHGB7, MEMO1, TMEM150B, EVL, ALPK1, MKNK2, PPIL4, PCBP2, NAXD, ZNF182, PLEKHA2, TMBIM6, EID3, ANXA7, MRPL55, TSFM, NTM, REPIN1, GPR151, NT5DC4, COL18A1, RTN2, ZNF133, AP1G1, ANO7,
COMMD1, BCR, RETREG1, CAMP, CASC3, SMCO2, LCE1C, YLPM1, HSD17B12, UBE2T, PNLIPRP1, SLC34A2, GNG10, RSBN1, PALS1, BPTF, ATP5PO, MYL6B, RHOBTB1, HSDL2, SASH1, ANO2, PATE2, PLAT, ARMH3,
SHISA9, TH, PFN3, EIF3D, SPR, UBA7, SCRN1, NTSR2, TMEM97, C20orf144, OST4, OS9, GPR39, LNX2, CDC25B, TMEM183A, NPRL2, SUV39H2, MSI2, XRCC1, TRIM29, UNC119B, PCDH9, AICDA, KPNA5,
FAM8A1, PARD6B, ABCB8, SAFB2, H2AC14, IL19, TRPC1, SLC25A38, TEX56P, ZNF518A, C9orf43, NOTCH1, IRF3, PTRH2, FAM120C, USP20, POLA2, RBM4, CTIF, SEC24D, APOBEC1, FIS1, LONP1, ZNF184, MDH1,
PIWIL2, MACROH2A2, CHD2, RDM1, FERMT3, NLRP3, OR2AG2, TMEM63C, MINDY4, LARP1, RNF214, MIER3, ZNF333, TMEM269, ZFYVE26, SMCHD1, COL4A6, RPL17-C18orf32, FAT4, TTC4, OGA, NUDCD1, BARHL2, AGAP3, CCDC106,
FIBCD1, DCSTAMP, BBS1, INSR, PNN, TOPORS, C22orf46P, TNFAIP8, DLD, TLN2, TRGV1, ZNF57, DKK2, PPDPF, PEX5, DDX27, ZNF426, F2, NECAB2, ZNF512, RBMX, BEND6, TRMT112, SBNO1, PPP1R3D,
APLF, FAM240A, KIF5B, MBD2, SF3B5, NRBF2, RANBP17, FBXL5, HYI, TPSAB1, DNAJC25, CPSF7, SYNPR, TMEM160, GNAT2, CAMK1D, ASAH2B, CST9, SRSF5, ECH1, CCER1, YPEL2, VPS51, TNK2, BCAS2,
ZNF221, TMEM209, SMIM5, STX6, ABHD10, LRRN1, ITGA3, HEATR5B, ESYT1, VLDLR, THAP1, ALKAL2, TAF9B, RPUSD4, EXOC3, MID2, GATD3B, ID3, MAPK6, DAGLB, ALG14, TENT4B, GEMIN5, JMJD6, EEF2K,
SNX8, TMEM218, CGB3, NMUR2, RAB37, STX17, ADARB2, GTF2E1, CEP104, TOP6BL, AMOT, NTPCR, NCOA5, NTN4, KIAA0232, XIAP, UBE3C, PCBD2, DEXI, AP5S1, PRSS48, DARS2, TBX1, BHLHE40, CASS4,
KLHDC4, CCDC13, ATP1A4, ANKRD40, EGFR, ZC3H8, SHCBP1L, IGLV5-37, CCDC107, GADL1, PALS2, CLASRP, FILIP1L, TRO, R3HDM1, SBNO2, TYW5, C2CD2L, TESPA1, PTPRG, PTGDR, AUNIP, TACC2, CPVL, PPP4R3A,
MRPS33, CHD7, IGLJ2, KGD4, TNFRSF1B, NXF3, GK, ZNF219, RPP38, GPCPD1, NUP210, DHRS7B, TMEM14B, GBP3, RFXAP, LRCH4, CNGA3, PSTPIP1, KIDINS220, GLB1, LIMD2, GLP2R, OBSL1, ZBTB4, LRBA,
CCDC57, ILKAP, AGO3, POLQ, NDUFB7, PLEKHF2, MICOS13, PRKRIP1, IL31RA, AMPD2, PTBP1, YTHDC2, MRGPRX4, POLR1H, SEMA3G, PCDHA2, PCM1, TRMT10B, OSGIN1, ARHGAP40, CTLA4, RABAC1, TBC1D19, CD7, SERAC1,
KRT36, FCRL3, TMEM132A, ZNF519, SLIRP-OT1, OSGIN2, SNX24, SLC38A10, ARHGAP8, IRX1, DDB1, MTCL1, PRCD, PBRM1, ABCF1, YRDC, ICE2, H3C15, ZIC1, TATDN1, FAM204A, ZNF678, SLC16A6, ACAT2, A1BG,
FBXW11, ZNF354C, NRP1, KMT5C, DIRC1, PDSS1, KIAA2013, FAXC, WDTC1, EMILIN2, GIPC3, GALNTL5, SF1, MAP3K20, C6orf120, BCL2L11, DNAI2, CATSPER1, FBXO25, ANGPTL2, CLTA, MBLAC2, OAS3, SLC25A35, RTCA,
GPR63, RNF126, TAGLN2, FCN1, DDX60L, HADHA, ENDOV, RALGDS, FCER2, ATP6V1G1, LAG3, DGKG, SLC2A9, EVC2, CCAR1, VPS13C, ZMAT2, PNMA2, CSMD2, GPHN, PAX8, TAOK3, ZNF800, PUS1, MAGED1,
MFSD6, CEP112, PLEKHA7, VPS4A, BPIFC, UBP1, PAK6, TEDC2, MED10, CHADL, TUBGCP5, KCTD2, MYCBP, SEC22C, PRKD2, HIF3A, KDM4C, ATXN2, PYDC2, CENPM, CHRND, PPA2, IRAG1, PKN3, NBPF15,
SYCE2, ATAD3A, ZBTB10, HECTD4, NUDT4, UXT, INPP4A, NPW, PDGFA, PTPRB, GTSF1, TUBB, ACOT7, WDR45B, CEP20, ERG28, PSMD12, SDF2, TAF10, CHTF8, RCE1, TRIM46, ARHGAP32, UTS2B, TRAPPC3L,
TRAJ24, INPP5J, RBL1, HTR1A, SRSF7, TRAJ1, ABI2, TRMT2B, AKR1B15, TSPAN15, KIFC2, GLIPR1, MPI, MCUB, RPS12, FSBP, PAX1, PTGES3, PSMB11, ANPEP, RTKN2, PI3, HAPSTR1, DIRAS2, EXD1,
RNF114, WASHC4, CIB3, CACNA1H, ATOX1, SMAP2, C19orf48P, WIPF2, MDGA1, TLCD4-RWDD3, EPN3, NCOA7, PGK2, POFUT1, OTOP2, RPL7A, CC2D1A, APEX1, PTGR2, TACC3, C3orf36, FZD8, SNAPC4, GPR82, TMSB4X,
STARD3, ACAD9, HMBOX1, PCCA, TFF3, GPATCH8, LMTK3, ZBTB44, VSTM5, SPATA33, DENND5B, FUNDC2, SPRING, BMF, TRMU, FOXG1, TTC39C, EID2B, SEC62, ING5, EIF2D, RTKN, DMGDH, ELMO2, TMEM52B,
ADAM10, PLAAT4, SSTR3, TMEM192, NPTX2, ZMIZ2, NTRK1, NRXN1, CORO1C, OTUD1, NAA30, KATNA1, FCN2, LLGL2, CLPP, TRIM33, THSD1, ETFBKMT, CLDN10, SPTBN4, ELF4, CEP295NL, VSIR, NKAPL, RMI1,
MON2, LCLAT1, CFAP53, KIRREL3, DNAAF1, TBX3, NIPSNAP2, CDK17, FAM221A, XCR1, AASDHPPT, DLGAP1, C2orf78, IGSF9, DIS3, KSR1, HS6ST2, SNURF, EIF1AY, PRKAR1A, MRPL50, TNPO1, PAPOLB, SLC26A2, SACK1E,
SREK1IP1, GID8, ZFPL1, GALM, MS4A15, ABCF3, SPPL2B, CDC42EP1, PINX1, EGLN1, VCF2, PLAC1, SEMA3A, CC2D2B, PSD4, USP49, STK11IP, CINP, GARIN1B, DCAF8, FXYD7, PLAC8, MMP16, NUP62CL, PBXIP1,
CNST, RIN2, RIMKLB, MOGS, TGFB2, DEF6, BEND7, PAQR8, TBX20, KLHDC3, AADAT, EPS15, GDF15, PODXL2, SLC9A9, ALPL, SLC16A9, RBBP8, MPHOSPH9, LRRN4CL, RBM12, MTARC1, BZW1, TRAJ2, ATL1,
CCN1, ATP9A, OR6K3, IGLV3-9, NLRP11, ZHX1-C8orf76, NR2E1, LYRM1, ZNF169, ZNF527, MYL5, BZW2, WDR3, PRRT2, SPEF1, MID1IP1, CYP2R1, TRAJ12, ZNG1A, PRSS45P, SLC27A1, CCDC127, SPTA1, LAMA4, DCAKD,
STRAP, HELLS, SLC8A2, TARBP2, ZFAND2A, NIM1K, CD160, TMEM45A, MYG1, SCYGR10, REX1BD, YWHAQ, GCNT3, HNMT, ZFYVE1, NPAS1, ATP6AP1L, CCDC142, NAP1L1, LPIN1, SLC25A18, CEBPZ, RFTN2, AHNAK2, AGR2,
SPO11, NPC2, SNX2, ST6GALNAC5, HDHD5, NDE1, MRPL39, SPECC1L, GRPEL1, BTBD17, DRC4, CD300LD, CIMAP1B, F13B, TRMT1, TBC1D2, MYLK, MBNL3, PPP1R7, SLC13A5, ITK, CABLES2, ACKR3, NOL7, EXTL2,
IGSF22, ERAL1, KCTD1, SMIM15, FAM43A, STX16, ZNF696, GAS7, CD5L, STARD4, TFPT, ANKRD52, TUT4, PXK, SYTL2, POU1F1, IFFO1, CCDC186, VAMP2, MCU, ZNF283, YAF2, PERM1, DEPDC7, MBD5,
RAD51C, TM4SF19, DENND6B, SLBP, KLF3, BARX1, PGAM1, ABCA8, IL2RA, MPLKIP, MYO5C, CRYAB, SRP68, ZBED4, MINDY3, STEAP1B, COMMD5, GTF2A2, BBS4, SNAP47, SENP6, TRIL, BRMS1L, RALGAPA1, TTC29,
HJV, NEK8, AREG, GM2A, RPL38, IGFALS, CORO2A, UBE2H, BEX5, AK6, QSOX2, DPP4, GALNS, HPS4, FKBP11, DZIP3, AMIGO2, IGHV3-30-5, TMEM150C, DAZAP1, NDUFAF3, MTAP, C1GALT1C1L, CDH4, SDHAF2,
ZNF14, NFKB1, RFLNB, WDR89, TET3, RNF31, BCL11A, MRTO4, RLIM, COL5A1, HLA-DPA1, TIAL1, SLC4A1AP, NEURL4, LPIN2, OXGR1, CHAF1B, LONRF3, TMEM59, RPL26L1, CHCHD5, PCDHGB3, GALNT6, HLA-B, SBSN,
SLC13A4, PCYT1B, SCN2B, EPS8L1, LRFN2, MSH2, ZNF763, ZNF132, HNRNPK, MCM4, VNN2, DUSP15, GP9, RILP, SOCS2, BDH1, RASSF5, HPDL, GHSR, FUNDC1, GOPC, PKP2, TCF7L1, EPS15L1, CCDC40,
TSNAXIP1, HSPB2, TRBV12-5, HSF4, METTL24, LSG1, FABP2, PPP2R5A, MAFK, HNRNPL, CEP44, HNF4A, SHH, FGF10, S100A2, RBBP6, CSRP2, WDR20, CCNJL, ETS1, CLNS1A, H3C1, MSMO1, GPHRB, CHCHD4,
PLEKHG2, SMIM7, ATIC, CCL5, ETV2, RFESD, APOBEC4, HEMK1, TK1, TCF4, DRAM1, NLRC3, EPS8L3, SKIL, SULT1A2, ABCA3, SLC71A3P, MTHFD2, TFEB, EDEM2, PLBD2, GABBR1, PLCH1, PYROXD1, TSPYL2,
FAM86B1, SOD1, AP3S2, TMEM254, TTC6, EPHB3, RNF187, DNAJB2, ASF1B, DCK, PYGL, HDAC11, RWDD1, GPRASP2, PRPF8, MIEN1, PFN2, ATP6V1F, GSDMC, MCOLN3, C9orf72, PMAIP1, SH2B1, PSMD2, FAM53A,
IGDCC3, NFIL3, DHRS1, ROBO1, NUP155, APH1A, TMEM147, KLF6, ENO3, ZNF486, SEMA6A, PRAF2, ZNF138, TDRD5, ARPC1A, ZNF415, ACOT9, CANT1, JPH2, MTCL3, ATP5ME, ZNF862, TRBV14, DCAF6, ENTPD7,
SLC5A11, NICN1, SLC25A48, TMEM259, PRR4, INSYN2B, CENPA, GPSM2, FNTA, SYN2, NME7, CDK4, KPRP, SIRT4, ITPRIPL1, PGR, TMEM198, UBQLN2, PRUNE2, HIBCH, PLEKHG1, CCDC102B, IRF7, CFAP99, DRC10,
ZNF552, ARHGEF18, IL15RA, ZNF214, SLC25A27, PPP6R1, GJB2, AAAS, CABP7, MIR1915HG, RXYLT1, MMP28, MLKL, PI16, CNPY1, NFATC2IP, NGF, C2orf42, ERN1, IFT46, ME2, DTNBP1, PALD1, CXXC1, AIMP1,
IL17C, EDRF1, TRADD, CD53, RPS6, NCOR1, TRPT1, HSPH1, ZSCAN21, DDX41, MCOLN1, PAX6, SLC6A15, ZMYND10, ARHGAP44, ZNF786, MED12, SCUBE2, C1orf185, LIMS1, ORMDL3, ADRA2B, HIRIP3, NDUFS3, SLC12A8,
DGAT2, SFXN4, ARHGEF4, PGAM2, ENHO, TAP2, ZCRB1, TNFRSF8, SLFN12L, DNM1, GPX7, PLA2G7, CFAP276, DHX36, CPE, CFAP95, ADCY4, UQCC3, TUBB1, RBP2, ETNPPL, HIPK3, AACS, TPK1, PLAAT5,
FLCN, PCGF1, CIPC, ARTN, FBXO43, TP53I3, HSD3B7, PEX11B, OCIAD1, DGAT1, ZRSR2, PLA2G4C, NOD1, BAX, TMEM52, CLDN12, ZNF654, CREBRF, AP1M1, UBXN11, DHX33, UTP20, HERC3, CRYZL1, FGFR1,
OLIG3, IVD, C6orf132, CCDC85B, RPL7L1, FAM20A, EID1, SELENOF, ITSN1, TMEM234, EPS8L2, CIMAP1C, ETV5, SOX18, ESR2, TMUB2, ANGPTL4, MGST1, HOATZ, PIGW, VMA22, NCR2, NEMF, SPATA6L, CLIC3,
IGDCC4, GPLD1, CEP250, LRRTM3, TNFSF9, ARLN, BMAL1, FAM220A, HDGFL1, ANKRD33, SH3RF3, PTPN3, TAPBPL, LMBR1L, EMC4, WNK1, IMPDH1, TUBD1, OSM, MAGI3, KRT14, NLRP14, DHRS3, SPRED1, SORCS2,
SMIM10, DHX15, IGKJ4, BANP, SMIM30, EFCAB7, TJP1, HNRNPA3, NUAK2, HACL2, LRRC3B, CTSF, CDYL, DNAAF4, MIOX, TRPM3, SLC28A1, STYK1, SPN, HOXB8, SNX14, ISG20L2, PRR27, CDK5R2, C5orf67,
MAP3K4, TRBV7-3, PCP4, F2R, KBTBD4, BIN2, ARK2C, SV2A, GPR21, PRMT2IP, TXNRD2, NTRK3, TMEM200B, TARDBP, ALDH6A1, UBE2N, SIRPG, KRTAP2-4, BICRA, ZNF322, ITGB1, TMPRSS11A, RPL30, CCNH, SLA,
FTH1, LNPEP, BLOC1S2, HSPB1, EIF4EBP2, FNDC3A, PGD, STUB1, CAPZB, HMGB4, DNAI4, CNNM2, KLF7, CCDC17, SP7, RBM28, ABCC2, LMAN1L, ICAM1, SPNS1, INTS7, ADAMTSL4, PRKCZ, NECAB3, LRRC41,
SMOX, NCOA4, SKI, MAPRE3, UNC119, DONSON, DQX1, CADM2, TRAJ57, PIGV, FBXO48, PRR14, UBE2Z, PDE6G, SULT2A1, HSPE1, SULT1C2, INAVA, DENND5A, ZG16B, OMG, RASGRP1, SPDL1, ITGA1, CPZ,
SH2D4B, RBM42, COXFA4, SSBP2, TACSTD2, EVC, GRPR, PRR15L, TEKT1, LSS, ZNF135, DHRS11, GSDMD, LTA4H, SF3A3, ATP6V1G2-DDX39B, SMIM36, B3GAT1, IFI16, FAF2, CATSPERE, NOTCH3, BCL2L1, PDS5B, AGT,
KIAA1328, MMP9, ZNF511, PRDX1, LRRC46, UGDH, RBM15, TEX12, CD163L1, CTNNBIP1, NFIC, YARS2, PRORP, DNAAF11, PDK4, ADAT1, DDI2, SLC18B1, ATP5MK, SFRP2, HADH, PRAP1, EXOSC10, PANX2, CTR9,
RASSF3, KCNE4, ITPRIPL2, CCDC14, PRRG2, C6orf136, PRSS2, WNT9B, AKR7A2, ACOT4, RNASET2, PAGR1, ZNHIT3, PHKA2, CCDC178, XPO6, GOLGA4, ERVMER34-1, VPS50, TRPC4AP, PRKN, CAP2, DNAAF6, NEURL3, FER,
HNRNPA0, ARPC4-TTLL3, CZIB, PEX7, AP1M2, RANGAP1, UCP2, C1QC, FOSL1, EHD3, MAP4K3, CPNE2, PTK6, MEOX1, CD99, DCX, BCDIN3D, TTLL7, TMEM168, C4orf46, UPB1, F2RL3, RAB4A, ROM1, XKR5,
RAB23, NEUROD4, AK7, IGHMBP2, KANK3, GGACT, MAL2, HIKESHI, WIPF3, N4BP1, LIN28A, NPC1, UNC5C, RAE1, CPLANE2, ARPC1B, CACNB3, FGF14, CARD10, METAP1D, SNRPB2, NCAM1, FAM174C, ARRDC1, HFE,
SLC16A13, KCNIP2, CPXCR1, DTNA, PMS1, DOLPP1, COL9A1, TPH2, IGKV6D-41, CDC6, CHEK1, TMPRSS3, RAB40A, SHLD3, PSMB7, MFN2, RHBDD3, UNK, SLC5A2, TIRAP, LYAR, NDUFS6, TSNARE1, INHBA, IGLC1,
NUGGC, TRIM34, PAN3, UBOX5, MSN, MED25, MMP1, RPL12, CCDC97, BCAS4, ZNF266, KIF23, GSK3A, DCTPP1, S100A3, SPART, MTURN, TMC6, C12orf60, SLC39A8, FBXO7, ANKRD42, TBCE, FCGRT, SEC23A
